Gene set: Dyschromatopsia
Species: Homo sapiens
Database: Enrichr library DisGeNET
Set type: genes associated with a disease
Resource: https://www.disgenet.org

Genes (12):
- ATF6 (activating transcription factor 6)
- CNGA3 (cyclic nucleotide gated channel subunit alpha 3)
- CNGB3 (cyclic nucleotide gated channel subunit beta 3)
- G6PD (glucose-6-phosphate dehydrogenase)
- GNAT2 (G protein subunit alpha transducin 2)
- OPA1 (OPA1 mitochondrial dynamin like GTPase)
- PDE6C (phosphodiesterase 6C)
- PDE6H (phosphodiesterase 6H)
- POLG (DNA polymerase gamma, catalytic subunit)
- PROM1 (prominin 1)
- RPGR (retinitis pigmentosa GTPase regulator)
- TMEM126A (transmembrane protein 126A)
